GO term: inclusion body
Species: Danio rerio
Database: Gene Ontology annotations
Description: A discrete intracellular part formed of aggregated molecules such as proteins or other biopolymers.
Identifier: GO:0016234
Parent terms: is a intracellular anatomical structure
Child terms with annotated genes: Lewy body (1)
Aspect: cellular component
Evidence codes: ISS sequence or structural similarity

Genes annotated directly (2):
- keap1a (kelch like ECH associated protein 1a): located in, ISS
- keap1b (kelch like ECH associated protein 1b): located in, ISS

Further genes annotated to more specific terms (1):
- arih1 (ariadne ubiquitin-conjugating enzyme E2 binding protein homolog 1 (Drosophila))
